GO term: cerebrospinal fluid circulation
Species: Homo sapiens
Database: Gene Ontology annotations
Description: The neurological system process driven by motile cilia on ependymal cells of the brain by which cerebrospinal fluid circulates from the sites of secretion to the sites of absorption. In ventricular cavities, the flow is unidirectional and rostrocaudal, in subarachnoid spaces, the flow is multi-directional.
Identifier: GO:0090660
Synonyms: cerebrospinal fluid flow; CSF circulation; CSF flow
Parent terms: is a epithelial cilium movement involved in extracellular fluid movement; is a nervous system process
Aspect: biological process
Evidence codes: ISS sequence or structural similarity

Genes annotated directly (3):
- AQP4 (aquaporin 4): involved in, ISS
- DNAAF11 (dynein axonemal assembly factor 11): acts upstream of or within, ISS
- NHERF1 (NHERF family PDZ scaffold protein 1): acts upstream of or within, ISS PMID:25775275; ISS PMID:28392297
